Organism: Rattus norvegicus
Source: Rat Genome Database disease ontology annotations
Evidence codes: ISO sequence orthology

Genes annotated directly (2):
- Meis2 (Meis homeobox 2): ISO PMID:30291340
- Taok1 (TAO kinase 1): ISO from OMIM; ISO from ClinVar PMID:25741868

Disease: DEVELOPMENTAL DELAY WITH OR WITHOUT INTELLECTUAL IMPAIRMENT OR BEHAVIORAL ABNORMALITIES
This disease is an autosomal dominant disorder with a nonspecific phenotype of developmental delay with other possible features.
Identifier: DOID:9005813
Synonyms: DDIB; TAOK1-RELATED CONDITION
Parent terms: is a intellectual disability; is a Developmental Disabilities
